Set: copd
Species: Homo sapiens
Database: Harmonizome dataset GeneRIF Biological Term Annotations
Description: A group of disorders affecting the bronchi and the lung parenchyma. It is characterized by chronic and irreversible obstruction of the airflow. It includes chronic bronchitis and pulmonary emphysema.. A disease of chronic diffuse irreversible airflow obstruction. Subcategories of COPD include CHRONIC BRONCHITIS and PULMONARY EMPHYSEMA.|A chronic and progressive lung disorder characterized by the loss of elasticity of the bronchial tree and the air sacs, destruction of the air sacs wall, thickening of the bronchial wall, and mucous accumulation in the bronchial tree. The pathologic changes result in the disruption of the air flow in the bronchial airways. Signs and symptoms include shortness of breath, wheezing, productive cough, and chest tightness. The two main types of chronic obstructive pulmonary disease are chronic obstructive bronchitis and emphysema. (Experimental Factor Ontology, EFO_0000341)
Set type: biological term
Association: gene-biological term associations from literature-supported statements describing functions of genes
Measurement: association by literature curation

Genes (272):
HSP90AA1 TSLP SIGLEC8 MIR199A1 NPPB GSTO2 CCL13 MIR106B GSTCD CSF2 FOXO1 PPARA SERPINA1 HMGB1 PTGS2 SESN2 LEP CCL11 ATF4 CDKN1A DBH ITGAL LEPQTL1 PTX3 SFTPD
TLR5 XBP1 PPIA SERPINE2 NFKB1 CTLA4 ROCK1 CCND1 IL1B CRP SLC6A3 GC PIGR CYSLTR1 TRPV1 HDAC2 CHI3L1 HCRT FOXP3 NUCB2 TLR4 IL16 ADM SFTPB NKRF
CYP2E1 DRD2 TFAM ATF6 ABCA3 SFTPC ALOX15 NME9 HSPA1A F2R SOD3 ATP2A1 CYP1A1 NNMT ICAM1 IL33R PLA2G2D AIMP1 ADRB2 F2RL1 PIK3CD FBLN5 NFE2L2 GMCL2 CST3
MMP12 HP SIGLEC14 IREB2 CCR1 CCR5 HSPA4 DEFB1 TP53 PARP1 IL12A CD22 PDE4A FBXO32 SCGB1A1 HMOX1 CXCL8 MMP3 CALCA CCL7 SOX5 CTSG DEFB4A FLCN COPD
TIMP1 ANK3 CHUK IL13 NOS2 CCR2 CXCL10 HLA-DPB1 VEGFA COL1A1 GCLC CRYAB CAT ADIPOQ ADORA2A GSR GSTT1 CDC6 GSTM1 TNFRSF1B HTR4 NFKBIA FGF10 GSTP1 GCLM
EGFR ITGB2 GYPA CCL2 SFTPA1 EDN1 ADCY2 ITGAM TMEM26 TACR2 HDAC6 BDNF NR3C1 CD24 APOM MIF FGF2 SERPINE1 CHRNB4 VCAM1 MMP25 RORC MMP2 RNASE3 LCN2
ELN RELA CHRM3 PDGFRB TLR2 FGL2 CHRNA3 ADAM8 BAMBI FOXA1 OGG1 NAT2 HSPB1 MMP7 SAA1 RAPGEF3 LCN1 CAMP CYP2A6 HDAC7 HCK NEWENTRY SLC26A4 ELANE GGT1
SIRT1 PLAU BSG TNFRSF11B XDH FST SFRP2 CD4 CD8A EPHX1 YY1 TREM1 CXCR3 TNNT2 LEPR PPARG AGER PARK7 FAS FGA MSR1 FGG IL17A IL4R FGB
PLAUR FAM13A CSTA CCL5 ADAM33 TGFB1 IL1RN SLC6A4 CFTR TNFRSF11A CXCR1 TNS1 PPARGC1A SPP1 TAFA2 SOD1 MUC5AC TGFBR3 CD28 NOD2 GZMA C5 TNFSF11 HHIP NTF3
IGF1 MIR7-1 MMP1 PRKCA CXCL13 ADA IL6 MSTN IL2RA IKBKB PTAFR GSTO1 IL10 XRCC5 SOD2 AQP5 CLCA1 CCL22 TLR9 ACE KRT18 TRIM63 MARCO CHRNA5 HIF1A
NOS3 ADORA2B MMP9 TNF ANGPT2 SNAI1 SIRT6 IL10RA ATP2A2 ACKR2 NAMPT FGF7 PLTP GHRL MAPK14 PRTN3 RETN TLR3 ABCC1 MMP13 IL18 THSD4
